Cholangitis, Sclerosing
Homo sapiens, DisGeNET, all sources

UMLS: C0008313
Class: Disease or Syndrome

Score 0.3 or more (6):
- MST1 (macrophage stimulating 1)
- NOS2 (nitric oxide synthase 2)
- UBASH3A (ubiquitin associated and SH3 domain containing A)
- ABCB4 (ATP binding cassette subfamily B member 4)
- HIF1A (hypoxia inducible factor 1 subunit alpha)
- BCL2L11 (BCL2 like 11)

Score 0.1 to 0.3 (151):
GATD3, ACTA2, ADCY3, AHR, PRDM1, MYRF, TMEM258, CD6, CD40, CREM, DAP, DNMT3A, ERN1, ETS1, NR5A2, FUT2, GBA1LP, GCKR, GNA12, GNGT2, GPR35, HLA-DQB1, SP110, IFNGR2, IL1R1,
IL2RA, IL6R, IL10, INPP5A, ITGAL, SMAD3, MANBA, CIITA, NFATC1, NFKB1, NOTCH1, PLAU, PRKCB, PRKCQ, PTPN2, RDX, RFX5, RFXAP, RPS6KB1, ATXN2, STAT3, STK11, TCF4, TLR4, TNFAIP3,
TNFRSF1A, TYK2, UBE2L3, RFXANK, TNFRSF14, TNFRSF6B, IL18R1, KSR1, ASAP2, BSN, SKAP2, FIBP, OSMR, ATG5, NPEPPS, SETD1A, KEAP1, SH2B3, GLYAT, TNIP1, CD226, CEP43, PKIG, SP140, PARK7,
FNDC3A, ZNF365, SBNO2, SIK2, CLEC16A, SLC9A8, PRKD2, PTPN22, FOXP1, UQCR10, IL19, KCNIP1, DELEC1, DCTN4, DCDC2, HDAC7, ERAP1, CDKAL1, SIRAL2, PPP2R3C, BANK1, ATG16L1, RIC8B, INAVA, ZMIZ1,
BACH2, THADA, GAL3ST2, NOD2, IFIH1, ERAP2, CARD9, MMEL1, TANGO6, ANKRD55, CPEB4, NDFIP1, TSPAN14, RMI2, ANTXR2, NXPE1, LRRK2, NRAD1, ZPBP2, RAVER1, ZNF831, SGSM1, LINC01620, IL23R, PUS10,
CMC1, DENND1B, SLC39A11, HIPK1, JAZF1, IL27, CCDC88B, FAM177A1, C17orf67, IRGM, LINC02213, C1orf141, REL-DT, TEX41, CARINH, MIR4435-2HG, LINC00598, ZDHHC20P2, SPMIP7, RTEL1-TNFRSF6B, IFNG-AS1, LINC00824, LINC01147, LINC02863, CCR5AS,
LINC01967

Score below 0.1, mostly text-mined (31):
CFTR, STS, HLA-DRB1, IL2, PYCARD, ABCA4, ENTPD1, CDKN2A, CCR5, CTNNB1, DDC, GABPA, GPT, HES1, ICAM1, KIR3DL1, NFE2L2, CCL5, TNFSF10, HSPB3, MGLL, ACAD8, NEUROG3, SARNP, KIF12,
HT, CCBE1, GPBAR1, CCR2, PSC, GATD3B
